Factor: BRD2 (bromodomain containing 2) (part 9 of 9)
Species: Homo sapiens
Database: GTRD 20.06
Method: at least one ChIP-seq meta-cluster of the factor in the promoter, -1000 to +100 bp from the transcription start site

Bound genes, continued:
LMNB2, IRF7, MT-TS1, ZNF37A, LINC01482, KLHL20, AL158835.2, EBF4, RPL26L1-AS1, NLGN1-AS1, SHOC1, AC005696.1, TMEM92, VEZT, SUSD5, PLPP7, AC009560.1, ENSG00000229582, IL1RN, PANX2, U2SURP, TCEANC2, ZFPM1, LINC01140, ZBTB14,
C1orf105, SPNS2, NIPBL, SELENOW, NNT, ENSG00000258675, TXNRD1, SLC37A1, KLHL8, C6orf62, LARP4B, VSIG1, POLR2F, RASA3, CRYGEP, NCBP2AS2, PLXNC1-AS1, AC018730.1, SYPL1P2, DHRS9, MRPL20-AS1, ENSG00000258077, SLC47A2, ENSG00000261611, KLF6,
PTP4A2, CYGB, FAM53A, TUBA4A, IFI6, PIN1-DT, DNAJC1, PRSS54, JAKMIP2-AS1, IRS2, CHTF8, SF3B4, FBXL9P, AC087752.3, ENSG00000228638, PTGDR2, VWDE, VSNL1, FIGNL2, ZNF554, SNORD4A, ENSG00000279584, MYBPC1, MT-ND6, ENSG00000227383,
AC025766.1, GPATCH11, ENSG00000230695, ENSG00000273674, H2AZ2, ENSG00000249049, MT-TE, ENTR1, ZRANB3, RBCK1, MIR378E, AC009309.1, ENSG00000270673, MAGT1, KIFBP, RAD51-AS1, TUG1, LINC02593, KPNB1, ENSG00000253330, ENSG00000120341, CDA, MMP17, PAX3, NBR1,
ZNF280B, RHOJ, EEPD1, DPY19L2P2, ENSG00000260233, MIR3170, KIAA1217, SUSD4, LCTL, THBS2, ME2, TRIM34, CU104787.1, LINC01562, PIK3R5, ZNF316, AVPR1A, CLDN4, ZFTRAF1, SRSF9, ENSG00000246596, NCK1, PFKP, C10orf90, RNU6-166P,
ENSG00000227036, BX539320.1, CD200, TMEM217, ENSG00000279253, GTF2A1-AS1, SDR39U1, ENSG00000213205, AL031772.1, ZNF44, LINC00467, GAS2L1, SLC6A18, TRIP12, MNX1, CENPP, ENSG00000279925, TRPT1, SPANXB1, TG, EIF2S3, EDNRB, RFPL3, PCDH7, ZNF395,
PNKD, ENSG00000228512, CRELD2, LOC112267969, Z82244.2, ENSG00000222448, PRR4, ENSG00000164616, SYNJ2BP-COX16, LRRC8B, MTMR4, NKILA, RNU6-434P, KCNH6, ZNF718, LCIIAR, ENSG00000249623, ENSG00000251298, PPAN-P2RY11, ENSG00000283064, AKAP10, ENSG00000226314, CCL3, SMIM15, RUFY3,
OLAH, OPTN, GALNT7, ENSG00000279329, RNF149, DCTD, CHN1, NAA11, MAT1A, CIAO3, TRAV8-3, SSX1, PHKA2, LINC01363, TMEM223, F2RL1, PPP6R1, DYNLL1P6, ENSG00000247381, CCDC13, PYY2, AKT1, LINC01149, ZBTB40, MGMT,
TNIP3, TENM3, TTC9-DT, LIMS1-AS1, CLASRP, ME1, PXMP2, GALNTL6, ZNF816, POLR2L, RHBDD1, ENSG00000268186, ECE1, ENSG00000235813, ENSG00000267475, CHMP3, EPPK1, POU5F1, LPIN3, ZNF774, GCAWKR, TRIM4, LOC105274304, AC005920.1, VPS52,
CPEB3, CLN8-AS1, OLFML3, CSNK1G2, KBTBD4, FMO4, PELI3, ARAP2-AS1, TLCD5, VPS13A, C21orf91, MAP2K3, SNORD15A, HACL2, ENSG00000263212, LINC00426, FRG1FP, PRMT7, ENSG00000260924, SPDL1, Telomerase-vert, CXCR4, RND3, PHIP, TBC1D13,
ENSG00000283138, EIF4H, BMPR1B, SLC24A1, LINC02032, LINC02205, PAFAH1B1, TTC7A, ENSG00000227790, AC244517.11, LINC03042, SARDH, SKOR1, FSCN2, FOXA3, MMAB, RAD9B, MRPS30, EVX1-AS, AC025283.2, MORN5, PPIA, RPS5P5, ENSG00000224505, CYB5R4,
AC099684.3, ENSG00000255159, AC079834.2, AL354813.1, BIRC6, LOC124906712, CCDC92, SLC18B1, UBE2Q2, UBBP4, ENSG00000237004, MORF4L1, GMEB1, ACTL8, LOC124905176, TMEM63A, ZMPSTE24, KRT19P2, RNU6-287P, FNIP2, ENSG00000256742, PHB2, ENSG00000283485, AC010487.3, AC105105.2,
CREB3L1, FTSJ3, KIF22, MTA1-DT, RAI1, C12orf60, SMPD3, EGLN1, ENSG00000259755, ELK4, H2AC7, DSN1, ENSG00000275069, ARHGAP33, SMC6, HOXA3, CERCAM, PAQR5, TOB1, ENSG00000282682, MAFG, NRAD1, AC087500.2, AC119427.1, KDM4D,
ASPHD2, BBS1, PABIR1, HAVCR1, LYLDT1, AC023825.2, E2F3, GSPT2, LINC01089, GPX3, ENSG00000267185, SULT4A1, KIAA0232, CNDP2, CAMTA1, SPC24, RPL5P3, DYSF, LSM4, ZNF710, VPS37D, DNAJC19, ZNF579, CIAPIN1, TRAIP,
D2HGDH, ENSG00000230832, DIO1, ENSG00000260081, MRGPRG-AS1, FLVCR2-AS1, TBCD, G2E3, APLP2, LOC124904154, POLD1, ECI1, PDHA1P1, CYP4F8, AC026336.3, RMND5A, METTL13, TRAPPC13, MILR1, NDUFAF7, KLK1, PSG5, TMEM200C, ENSG00000231747, NCLN,
ENSG00000248846, DGKG, FOXC1, ENSG00000230201, PSME1, PSMA7, SPATA1, AC084082.1, CSF3, TMUB1, AC023078.1, CNTRL, CD99L2, HLX-AS1, AC127496.5, EEF1B2, MGAT5, ENSG00000230444, ENSG00000260519, DEFB124, RNF138, CTDP1, ENSG00000255921, AL162726.1, LRP5,
AC005332.1, LOC124900196, RPL36AL, ENSG00000277511, LINC-PINT, KCNJ5, UPF1, PTGS2, OR2W1-AS1, ZNF276, ENSG00000248578, STARD4, CCNA1, NUDT6, LOC101928450, AC008738.5, PODXL2, LINC00973, ENSG00000236703, GAK, MGRN1, CRACDL, LOC124906377, TARBP1, CMBL,
FAM174B, CCNC, ENSG00000279753, ENSG00000233225, CDC16, NR2F2, NOL10, BMP2K, ARF3, IGSF9, AC087894.2, ENSG00000230637, DZIP1L, HMGN1P32, YDJC, CNOT12, SETMAR, C12orf75, PCSK7, MIR6090, SEPTIN7P1, AL021578.1, SNORA17A, AC242426.2, ENSG00000260455,
MOG, RNA5SP126, ENSG00000281941, LINC01224, USP15, LINC01029, CALHM5, LOC105372430, GAREM1, LINC02369, C1orf21-DT, DGUOK, AC008269.2, ENSG00000227195, AP001412.1, RPL7AP12, NEK11, AC090559.2, ENSG00000257823, ENSG00000264289, ENSG00000255267, WBP2NL, SLC2A9-AS1, COL3A1, MTMR8,
MCM4, AC243829.1, CD9, MIR22HG, ANO8, ANKRD31, AC008667.3, GATC, CTDSPL2, RASSF1-AS1, ACTR3-AS1, POLB, COQ5, ENSG00000258010, DCUN1D5, FDXACB1, RNU7-74P, TSPYL4, SMARCAD1, MIR107, MYNN, SEPTIN7P9, VPS51, CLMB, APOL2,
NDEL1, LOC392180, LINC00273, SMARCD2, PACSIN2, OSGEPL1-AS1, ZNF695, BTF3, HNRNPD, TMEM167B-DT, CNTN1, ENSG00000282995, GNE, BCDIN3D-AS1, SLC25A40, GTSE1-DT, BARD1, GPR68, MORF4L2, RNF168, MAML2, LINC00567, FAM185A, LYPLAL1, C2CD4A,
ZNF32, PNMA2, TMEM216, HDC, TRAJ24, PSMG3-AS1, KRR1, MAFB, IARS2, TRBJ2-3, IQGAP1, ENSG00000278332, AC011468.5, MAP4K3-DT, LINC02920, ANKIB1, BTN3A3, CFAP276, AL136309.4, COPRS, MIR616, HOXD9, GSTP1, CD320, PPIL1,
FAM86FP, CBR1, CRLS1, TCF7L1, ENSG00000260828, SNF8, ENSG00000249967, ENSG00000268067, UBE2D4, AP001972.4, ENSG00000269172, YPEL4, TMEM131L, SNORD114-28, ENSG00000267905, BLOC1S5, LINC01116, TMEM204, SMIM36, HECW2, ZNF281, MIR6777, RPL32, MICU3, AL133343.1,
MXI1, BHLHE22, NPTN-IT1, MLKL, CAVIN1, KANSL3, B3GNT7, KHDRBS3, AC107373.2, SNRNP200, CRNKL1, ENSG00000271365, AC004854.2, MIR193B, GDPD1, ACBD5, ENSG00000245768, CCN2, PTX3, RNPEP, GLIS2-AS1, DHX9, SLC41A1, ENSG00000275945, DHODH,
AP003059.2, AC079336.1, TPRX2, CKAP5, LZTFL1, C9orf163, DEF8, ENSG00000233717, SEPTIN10, AL713965.1, METTL25B, ENSG00000249378, PTBP1, ENSG00000259546, SPATA32, GATA3, SAA1, CYP46A1, NADSYN1, EVI5, KLF13, PCDHB9, CDC42SE1, SNHG17, ZSCAN2,
ENSG00000229738, TPT1, CYBRD1, HERPUD1, COG3, TEN1-CDK3, ENSG00000246898, ELL2, MRPL10, TNIK, OBI1, ENSG00000256843, ENSG00000275294, ZFAND5, FNBP4, DNAJC21, FUT3, CSTBP1, AURKB, ENSG00000279609, UCKL1, ZNF783, METTL25, ENSG00000225746, RNF25,
SRI, FAM217B, LOC729732, GCN1, BORCS5, FBXO34-AS1, FADS2, PHOSPHO2, RINT1, ENSG00000115239, TDO2, MBD5, TXNRD1-AS1, DCN, AP001267.1, NPIPB8, MAP4K1, SYT5, TMCO2, ENSG00000226355, PAN3, PRR29, TSSK6, TSC22D3, ENSG00000279343,
PABPC1L, P2RX6, PSMD2P1, HMGB1P50, CYB5R5, PRPF6, GABRB3, RPLP0P2, ENSG00000256221, MKLN1-AS, RN7SL663P, PCGF6, SKA2, AC008507.2, ANKK1, CKM, SPATA24, TTLL6, EGF, EP400, EPHA3, RNA5SP334, ENSG00000280417, AC003986.3, AC025165.4,
FRG1BP, H2AC21, PCDHA2, AC100791.2, LSINCT5, QKI, NFKBIL1, PLEC, RAB8A, AC053503.5, ENSG00000279579, DCC, TTC9, LHFPL5, ZNF611, GINS4, ZFAND6, NPR3, ENSG00000225422, SUPT4H1, LTBP3, USP37, FBXO5, GUCY1A1, SRRM5,
KGD4, RNF217-AS1, AC025257.1, RDH12, DDX43, AC007861.2, PPRC1, ENSG00000283201, RPL31P43, STK17B, HTR1B, RBPJL, LOC100422399, LINC02363, EN2, PDK1, TMEM128, SNORA61, TRIM28, PLA2G12B, CFAP90, ENSG00000106540, GTF2E1, PGA5, NKAIN3,
DYRK3, LINC00670, HYAL3, FAT4, VSTM2L, ATP2A2, OXTR, ZNF582-DT, SPMIP8, AHI1-DT, ZNF721, MEDAG, ENSG00000259577, BIK, ENSG00000226944, LOC124902537, BIN2, CCDC190, AC114803.1, AP001922.6, SLC16A7, ENSG00000273750, DPPA5P2, AC068051.1, ZC4H2,
FABP5P3, ENSG00000276670, LINC00662, DMTN, AHCYL1, HLA-F-AS1, CEBPA-DT, DDX54, VWA3B, AC126763.1, ENSG00000248652, IGFL2, HSF2, VAV1, ENSG00000258741, GPR156, DPY19L3, TEX12, ASCC1, RAB6A, OR2M5, ENSG00000203497, UQCRC1, ENSG00000230910, CDC73,
ENSG00000271888, AC009509.2, PTCHD4, AC243571.2, MB21D2, COQ6, ENSG00000260818, LINC01215, UQCRFS1, RPS10P10, IL2RG, GYG1P1, ARMC9, VGLL4, AL020997.2, DGKZ, GDAP1L1, TNFSF12, THOC5, ENSG00000250048, ENSG00000243243, AC027335.1, ENSG00000260498, SRBD1, NFIB-AS1,
ICE1, LINC02608, CECR2, RUMY2, FAM167A, ENSG00000250231, KPNA1, TENM4-AS1, RASGEF1B, GIPC2, DPH3, AC137590.2, SNPH, H1-3, ENSG00000226186, ATP5F1D, SH3BP5L, PIGG, LPCAT4, HK1, AC068389.1, H2AC12, AC123912.2, ENSG00000260281, TNFRSF12A,
CWC15, ATP5PO, SGPP2, HMX2, CNTNAP2, CPEB1, A4GALT, TMPRSS5, RAP1GAP2-AS1, UFSP1, PRDX4, RN7SL784P, ZIM2, ZFTA, ENSG00000275395, TBC1D3P5, SNORD118, PGGT1B, ENSG00000250938, MRPS31P5, CELSR2, RN7SKP11, LNCATV, ENSG00000275328, MAP4,
MOB3B, SELENOK, ESAM-AS1, TSPAN19, TP53I13, ANK1, ENSG00000260908, TMEM147, ENSG00000239969, IL34, CLN8, ENSG00000255050, LRRN3, PAX7, GMPPB, BRINP3-DT, RNU6-2, SLC35B1, MIR548AU, ELOA-AS1, ZNF569, AC010883.1, FOXI3, FAM76B, RHOC,
C11orf68, POU3F2, LIX1L, MSL1, CALCOCO1, RIGI, LINC00454, AC105450.1, DNAJC3-DT, PPP2R3C, CYP2U1-AS1, APMAP, DCTN1, ENSG00000248725, ENSG00000267653, TNC, SNX11, DEFB135, EEA1, CNST, CEP250, LOC100421116, ATP1A2, ORAI2, LOC124904917,
SQLE-DT, ARHGAP11B-DT, FAM174C, PLXND1, ENSG00000216378, VAPB, SCPEP1, SLC50A1, RNU7-102P, TMEM167B, TEX36-AS1, ENSG00000186448, NDUFB2, TTC17, SUCLG1, SNORA74C-1, TSHR, DCLK3, GNPAT, ENHO, ATP5PF, NHLH1, SLC31A2, MIR1285-1, MROH7,
ENSG00000232874, GRINA, MOSPD1, ENSG00000280431, AC024361.3, SPSB1, EMBP1, AC008147.1, HLA-E, CIMAP3, LCMT1, LOC124900529, ENSG00000243300, RNF213, ENSG00000177822, ENSG00000248817, MTMR10, MIR3680-1, ZNF678, ZBED3, MPDZ, RNU6-474P, AC093843.1, CKAP2, TP53BP2,
ACAA2, TRAV3, RPA3, USP7, SYDE2, AC245014.3, MRPS27, AL162497.1, ENSG00000258568, ZIK1, ENSG00000277129, RGS11, WNT5A, IL7, MIR142HG, BLOC1S1, SNTA1, ZHX1, ENSG00000246877, TMED2, MIR425, ENSG00000205452, ATP5MJ, ENSG00000265460, FBXO10,
TMBIM1, TRAV40, EPPIN, MIR193A, LYNX1, HVCN1, EXOSC5, C6orf141, PYURF, LOC101929488, PGS1, CNN2, ENSG00000269476, LHX2, PTGIS, EEF1G, PDCD4, ENSG00000274322, GUCY1B2, FA2H, SNRNP25, PARVG, SARAF, TIFA, NPHS1,
EEIG2, MILIP, PTPRN, CTDP1-DT, GLRX, RN7SL444P, ZZEF1, AC093677.2, TPPP3, ENSG00000278773, ZCCHC8, ALDH1A1, GSK3A, DEFB121, QSOX1, IL1RAPL1, ENSG00000279576, AL353708.1, ATG2B, ENSG00000217862, ALG10B, TTI1, DDX25, PTPRG, ABI3BP,
LRRC63, CHUK, ITM2C, MIR7153, STAM-DT, TTF1, TRGV9, TRIM8, DCHS1, RBAK-RBAKDN, AC087623.3, CGB7, ENSG00000257012, ARL8B, ENSG00000245468, CACNA2D2, RUBCN, GRHL1, CRIP3, ENSG00000267059, RIMKLB, H3C11, RNY4P29, IGHV6-1, CPA3,
CD46, ZNF793, LOC101927377, MRPS15, SPOP, USP28, CASP2, B3GAT1-DT, TRAV36DV7, PARVB, SMIM26, PRH1, RAP1GDS1, PARPBP, LOC102724446, LOC101927588, PTPN6, GBP5, DNAJC9-AS1, RCSD1, RNA5S12, ENSG00000254255, LINC00477, ENSG00000256151, DOCK9,
MYO3A, AP001094.1, AL139420.2, LOC105371335, SMUG1, IP6K3, MIR125B1, ENSG00000259784, ZMAT5, ENSG00000257476, ENSG00000249679, USP46-DT, AL450344.3, ENSG00000259115, YTHDC2, SERP1, NIBAN2, TOMM70, ENSG00000277542, EIF5A, SNHG26, ENSG00000250349, COX6C, TSPAN15, CYP7B1,
FZD8, ZNF528-AS1, AJUBA, ANGEL2, ENSG00000224671, BMS1P1, MICAL3, ADNP, AL157832.2, COASY, RBM6, TMEM125, SPDYA, FAM241B, TPRG1LP1, DOC2A, AC012506.3, VPS35L, HOXA9, HAUS7, S1PR2, KIF2A, TMSB10, TEX22, AL158151.4,
KRT222, FBXL16, OR7A1P, GPR78, AL137003.2, CEP44, STK11IP, TLE1, IGFBP3, UNC13D, TTC24, AFF4, GNG2, MC5R, ZNF736, LOC100128093, MAP3K20, ENSG00000253477, LOC101928796, AC002310.2, SYNDIG1, WASH5P, AC136698.1, CNPPD1, BBS2,
AL590822.1, CEP290, RAB11B, ENSG00000260148, SF3B2, PDZD7, AC087481.3, PROSER2-AS1, ENSG00000258415, AC023034.2, CCDC15, LINC00705, GABBR1, MRPL18, ENSG00000259595, ZKSCAN8P2, SCD5, GUSBP11, CCZ1B, TBC1D22A, MYH11, NEK3, PASK, ENSG00000256248, TST,
NEMF, CLDN14-AS1, LNPEP, COPA, FZD2, GLYR1, EEF1A1P23, LINC00921, LOC105374971, OSER1, PARP3, SLC25A28, CRKL, USP27X-DT, MIR4492, EIF4EBP2, CARNMT1, ENSG00000221562, CNTNAP3C, SMIM12, ENSG00000280987, RPL7L1, ENSG00000219491, MEIG1, ENSG00000273155,
ENSG00000259843, ENSG00000235848, ENSG00000205579, NFKBIE, LINC02128, LIF, PAX2, ENAH, TRIM67, AC005261.3, TIMP2, CHD3, DDIT4-AS1, AL731566.3, AC092941.1, AL157813.1, PITPNM3, NCKIPSD, OSBPL8, RAD51AP2, ZNF57, PHETA2, NFS1, RASA2, PLEKHM1P1,
LHFPL1, KIAA0586, GDF11, ADAM19, PRR5-ARHGAP8, ANKS3, SLC19A3, ERBB3, SEC14L1, ENSG00000236153, ENSG00000258793, PPM1G, CLCN3, GPRIN1, GPC4, TMEM222, ENSG00000229388, KCNH5, MYBL1, CIRBP, EXD2, ENSG00000272086, SHLD2P1, MTIF2, SEMA6A-AS2,
RBM22, LANCL2, RORA-AS1, ENSG00000255073, CC2D2A, HLA-DQA1, SLC1A5, SBDSP1, INKA2, ENSG00000253390, TCIM, MECR, NBPF9, AL139246.4, SMG7, PRSS41, NECAB2, PPP3CA, AL157413.1, AC112907.3, AC087276.2, DNAH7, C2orf69P1, ENSG00000217612, DHX38,
AL137078.1, ENSG00000176933, MEIS1-AS2, KRT2, INSL3, UHRF2, AANAT, AMIGO3, CFAP418-AS1, CASP8, OMA1, EFNB2, BTNL12P, AGPAT1, TM4SF18, ENSG00000187534, ENSG00000250910, NANOGNB, ENSG00000256615, GPRIN2, TRAM1, FGF9, IRX5, ENSG00000231513, PLD1,
MAEL, SDR42E1, MC3R, POFUT4, ITM2A, LOC105378289, RRS1-DT, GPR183, FYCO1, ENSG00000216775, R3HCC1L, FRG1, GUCY1B1, ENSG00000179277, KIT, EIF3B, SLC9C1, RPL23AP66, ENSG00000233860, TPD52L1, TRPC6, PNMA1, KLHL42, LINC01589, AC138393.3,
LOC100288097, ADGRL2, EYA2, EMC2, BAALC, ENSG00000100101, MED21, PRDM6, RIPOR3-AS1, ENSG00000273184, ENSG00000232437, ENSG00000277922, AP003123.1, ENSG00000224063, AC104461.1, IGLCOR22-2, ENSG00000282278, RNH1, AL121759.2, FIBIN, KRTAP2-4, CIC, BMPR1A, AP006623.1, ERMARD,
C2orf68, UCHL3, AP002358.1, CHRNG, GTPBP8, INTS11, LINC01671, TCAF1, PDE1C, ENSG00000270433, AC005597.1, DPYSL4, ENSG00000253893, AC092422.1, HRH3, WWC2, TJAP1, LINC01275, DENND3-AS1, ANKHD1-DT, LOXL4, DNAAF10, ENSG00000256581, KRABD3, LOC100996437,
TXNDC9, RNF152, DOCK7, PFDN6, SRGAP2, FBXL12, MEGF6, ERAP2, AL513321.2, BABAM2, LINC01537, PPFIA3, DYRK1A, MIPOL1, NAA80, ASTN2, ENSG00000234350, AXDND1, TAF5, HEXIM2, SNX16, THAP12, ENSG00000272888, LINC00680, IL20,
CD27-AS1, ENSG00000237786, RNU4-45P, RASD1, ENSG00000256943, ZNF660, STC1, SHKBP1, SSH1, AL139254.1, ENSG00000226386, ENSG00000235959, AC005009.1, MAP3K4, SLC15A4, MAL, DHRS12, C1orf216, SNX15, RNASE11, PCNX1, SETD5, AC120024.1, UPF3B, RPAIN,
DNAJC18, MAZ, HLA-DPA1, RDX, MFSD1, AL138895.1, HGF, ALG8, ENSG00000228265, ENSG00000279840, ENSG00000260430, MGAT5B, KDM4A, HPS3, FSTL1, AC078962.3, WASHC5, ENSG00000235636, MYBPC2, WWP1-AS1, ENSG00000259164, SESN1, C8orf74, SQLE, ENSG00000202360,
ENSG00000275157, SLC71A1, BRWD3, ENSG00000270604, C6orf132, ENSG00000249085, ECT2, CDK8, GNA12, NR2F2-AS1, CYP27B1, LTB4R2, RNU6-487P, UBE3B, INPP5E, SALL4, ZNF134, LOC101927822, PMEL, REPS1, MT-TA, BDNF, ANGPTL3, LINC00881, SACK1A,
SPR, AC092435.1, AC018558.2, PLEKHG1, AC015802.4, LHX1-DT, MRPL54, FNDC10, SLAMF7, SPTAN1, SLC2A4, MAPK8IP3, GUSBP1, KCTD14, AC009041.1, KAZALD1-DT, ZNF385D-AS2, MT-ND3, KCNH4, RAG1, RNU6-821P, AKAP1, ARHGAP20, LINC02273, MPG,
LINC02324, ENSG00000162685, RAB2A, ENSG00000246095, AC104758.4, AC245884.8, DGKH, UBE2N, HBS1L, CITED4, LINC00385, WDR55, PGM2L1, SLC25A43, AC016687.2, ENSG00000280367, SMIM10L1, RNA5SP240, MYBPHL, ASXL1, FAM86DP, NKAIN1, Z93241.1, TXNRD2, AC087623.2,
MICA, TUBG2, ENSG00000248538, PRAF2, ENSG00000246627, TIMMDC1, AC243585.1, LINC01266, ENSG00000223799, PHLDA1, TPTEP1, DERL2, RNU7-143P, ENSG00000250517, CCDC66, AQP12B, CHGA, ENSG00000230992, RNA5SP333, SCTR-AS1, AGPAT3, SCN9A, CISTR, AC022929.2, ASAP2,
ENSG00000220804, MEGF9, ZBBX, ZNF33A, AL449266.1, ZNG1B, CCNB3, TDRD7, ARHGAP27, ZNF439, ANAPC7, ITPA, HHAT, ENSG00000242440, SCHIP1, HES6, POLR3C, ENSG00000255958, AL445645.1, COL26A1, DNAJA1, ZNF891, HASPIN, MST1, ENSG00000259775,
ENSG00000271855, PRKG1, ENSG00000226400, SLC66A1, SCFD2, DOCK11, AC112220.2, LRATD2, XPC, MIR124-2, SPCS3, BMPER, EOGT, SLC45A3, SLC67A2, NCKAP1L, ENSG00000253320, AMT, LOC101927839, KCTD20, ANXA7, CTSV, ENSG00000267779, ENSG00000257718, TSPAN11,
MS4A14, TMEM263-DT, IQCF1, FAM114A1, KRT5, PAQR3, LINC00484, SNIP1, YWHAE, ENSG00000206549, ROBO4, ENSG00000167774, RFTN2, AC092813.2, CDKN2B-AS1, GTPBP6, ENSG00000249209, SKP1, PAM16, ENSG00000256083, RINL, ZNF365, ENSG00000248408, H2BC14, ZNF341-AS1,
NPR2, SEPTIN7-DT, SNED1, ENSG00000266969, SLC6A20, LOC107986277, AC004832.4, AC104640.1, C5AR2, NPEPPS, AC099541.1, ENSG00000260213, MICALL1, DIP2C, KCTD17, ZNF358, ST7-OT4, TBC1D26, CLDN10-AS1, RNU6-177P, LYRM1, AC107884.2, RFT1, ENSG00000144785, AL049748.1,
COX11, RBM11, AC019211.1, SORD, AC133485.3, SERPINE3, ANKDD1A, ENSG00000269749, DHRS7C, GATA6-AS1, ROSSALIND, RAB17-DT, SNORA46, PDGFA-DT, RBM10, AC098934.4, AGER, AC093512.1, ENSG00000214266, RAD9A, RAB42, TNFAIP1, ENSG00000259712, FGFBP3-AS1, LOC100422263,
ENSG00000218996, CRLF2, ENSG00000243347, HECTD1, ENSG00000259461, CCNB1, SLC22A31, AC012065.1, SPRYD7, PCDHB7, MFSD11, MFF, FAM133B, DNAJC7, UFSP2, SLC9A7, WARS1, CDCA7L, ETS1, MBTD1, RPL22, ENSG00000272387, ENSG00000271538, SERPINE1, ENSG00000278928,
SCTR, SIGLEC15, DCAF10, ENSG00000269800, MASCRNA, RNF135, IRX4, MIR3619, LARGE1-AS1, LZTS1, PI4KA, MT-TL2, RNASEH2C, CSF2RB, UBA7, THOC6, MIR5688, CTDSP2, ZNG1A, ENSG00000224458, PBK, ZFR2, ASB1, ADAM32, SOCS1,
AL137802.2, DCDC1, AC006115.1, TAF11, IGHMBP2, FBXW4, ABHD6, RPS20P28, ZNF396, CLPTM1, DOCK2, ZBTB6, ZNF598, ZBTB39, ENSG00000235214, SLC36A3, ENSG00000280129, PGF, AC074344.2, GOLGA8M, RPRD1B, ZNHIT6, KLHL22, TXNDC16, ZBTB20,
MAP3K10, AL450345.1, RNF157, ENSG00000184414, ENSG00000278144, CACNA2D1, KCNK2, AC080129.1, MIR3195, PARM1, PGM5P3-AS1, ENSG00000264545, ZNF592, LINC02345, TMEM201, ENSG00000259054, ENSG00000258256, PPDPFL, SH2B1, ENSG00000269352, ADAM11, KCNH2, CLEC20A, ATOX1, RTL6,
PPFIA4, POLR2C, USP12, ENSG00000280168, ENSG00000230400, OXR1, NR2F1-AS1, ENSG00000258288, HLA-DRB1, PCDHGB5, TMEM200B, LOC124904048, DARS1, HCG11, ENSG00000238279, ENSG00000248161, ENSG00000232101, PABPC4, OS9, GPR89P, RNU6-1048P, JOSD1, ALG1L10P, ZNF671, FN3KRP,
RNF222, AC104777.1, NCF4-AS1, NUDT17, SNTB2, ARHGEF17, CLDN16, ENSG00000239523, TALDO1, LCDR, ENSG00000264834, TOR1AIP1, AL512604.3, NLRP6, ENSG00000264300, AL353699.1, LINC01271, DYNLL2, AC018521.6, DPYS, RPL17P36, ENSG00000232185, LINC02396, YPEL3-DT, MAGEA1,
BANP, SLC6A11, UTP6, CEP350, ZBTB44, ENSG00000231920, ENSG00000278913, NAB1, LINC01315, NEMP2-DT, FILIP1L, LMNTD1, DTX3, AP001619.1, MTHFSD, ENSG00000259370, GPAT4, P4HA1, ENSG00000229642, VPS13B, ZDBF2, ENSG00000215562, ENSG00000243352, SNHG20, ENSG00000259315,
ITGA5, LOC101929566, KLF5, CIDEC, DNAL1, APOBR, ENSG00000273270, ENSG00000280890, PCDH1, FAM161B, DENND5A, RASL10A, METRN, PPP1R3B, GJB2, WIPF2, CFAP69, ARHGEF25, PCDHA8, ENSG00000274874, ARL14, AQR, STKLD1, MFSD6L, FIGN,
PCSK9, CABP5, RNF185, PRODHLP, ENSG00000223803, GJA3, ENSG00000251301, ABHD13, OBSCN, CENPE, ENSG00000250684, ENSG00000249141, LINC01436, RBM41, ENSG00000223458, ENSG00000251670, PALMD, CDT1, AVPI1, MIR6801, QPCT, BZW2, ENSG00000253677, UFD1, ENSG00000226604,
TTC28, CSTA, ATXN2L, NEK1, LINC01305, ICE2, SLC25A44, PDRG1, ENSG00000254481, RPL23AP79, ENSG00000263709, BBS10, Z97198.1, MLYCD, BAZ2A, SRP72P2, NR1H4, ENSG00000250362, RNF128, SLC35A3, ZNF442, ZNF69, LINC02723, WRNIP1, ADCK2,
ZNF571, SEMA7A, B9D1, ENSG00000226085, TTC34, ANKRD50, AC005779.2, PRR15, LINC03015, MAP3K9, KIAA0040, P2RX5, FANCI, RAD21-AS1, ENSG00000278986, TSPYL1, ENSG00000283332, CEBPZ, TMEM139, RNU4-31P, SOX7-AS1, ENSG00000274293, TMEM91, GFOD1, EXOSC1,
PARL, RN7SKP152, AL357033.3, FNDC5, MBTPS1, DRC3, NCOR1, SNORD38A, AC009498.1, GSC, CARD8, NAGLU, ZNF763, FAM151B, MAGEB2, PDGFB, TRIM11-AS1, TSN, CNR1, SSBP4, ENSG00000275559, KCNJ2-AS1, AL162724.1, ETV7, AC008083.2,
ZFP1, NID2, AC012409.1, AC012485.1, ZNF329, ENSG00000254427, ARK2N, BLOC1S6, FBXO21, KLK6, SLC75A1, SZRD1, IL24, RSRC1, GADD45GIP1, PELO-AS1, STX10, TNFRSF9, LDLR, LEFTY3P, TMLHE, AC084838.1, ARHGEF35, TBX3, ENSG00000219926,
CST3, TRMT1L, ENSG00000274627, CIB1, POLDIP3, PSD, MIR5100, ENSG00000271616, H2BP1, UBA2, CDC123, ENSG00000254842, CHPT1, ITGAV, MMEL1, HPSE2, LOC124900285, AL513185.1, CTSC, MYOCD, CSNK1A1, RAD51B, GINS2, RPS15, SAE1,
ENSG00000279431, ENSG00000242756, AC233992.1, AC008735.2, DNM1L, ENSG00000260899, NKX2-5, HNRNPUL2, GRAMD2A, FRS3, ACADL, SH3BGRL, TMEM50B, SLC34A3, AL354824.1, RPS15P9, HSPA8, SMTNL2, ANO2, SLC52A2, ZNF189, SOHLH2, TACR1, AL122008.1, ERICH6-AS1,
BX323046.1, TEFM, OTUD6B, ENSG00000267332, HNRNPU, PRKD3-DT, ENSG00000232474, AC016722.3, L2HGDH, EPHB2, SNRPB, AC104458.1, CSPP1, MRRF, UTP20, HAUS6, BDH1, LMO7, DUX4L37, ANPEP, AC005696.2, PHC1, CHMP2B, LENG9, AP003419.2,
WWC1, LIN28B-AS1, AL158071.4, DHCR7-DT, FAM13C, ITLN2, DNAJC25, LINC01036, TBX2, ENSG00000224815, ALDH3B2, POGK, MATN1, RRP1B, SMIM10L2A, TRABD-AS1, TGFB3, AC142086.1, ENO2, CNPY4, ENSG00000268938, LTAP1, B4GALT1, COX5A, AC079610.1,
ENSG00000226445, ENSG00000280122, ENSG00000273472, IRAG1-AS1, KRTAP1-5, EYA3, PKNOX2-AS1, RAB11FIP5, PLIN4, ENSG00000183514, SOAT1, RBM34, IFI27L2, KCNN4, AC120114.2, RARRES2P6, CCDC88C, TSKS, MATN3, PLEKHM2, CCDC81, ABHD17C, MTCO1P27, COMTD1, SATB2-AS1,
SHOX2, SEMA4D, SLC25A5, AP000640.1, ENSG00000235361, LINC01732, GTF2H5, LPGAT1, ZNF253, SPTSSA, ENSG00000273998, SAP25, FEM1B, ENSG00000214584, FAM47E-STBD1, TRPM7, MEMO1, PHOX2B, USB1, AMDHD2, RBFOX3, TMCO4, AL353801.3, RNU6-9, OIP5-AS1,
GSTK1, PPT2, ENSG00000180581, MARVELD2, RTCB, TCF19, ENSG00000280338, CD276, FOXA1, SAA2-SAA4, WDR19, PHB1, HSPB6, INSIG1, HMGA1, ENSG00000273900, H2BC16P, REEP5, AL645608.7, ENSG00000224447, ETFB, BPTF, RPL5P24, ENSG00000259130, SSMEM1,
MIR3661, TBX10, MED7, MIR548H5, NDUFB11, RN7SL169P, ZKSCAN2, OCRL, ENSG00000227514, ENSG00000221514, ENSG00000224680, LOC124900637, EML1, AC025171.5, ENSG00000254621, PPIF, AKR1A1, HPRT1, BAG1, MAP3K13, NME6, ENSG00000253564, ASH2L, ENSG00000272663, MROH8,
LINC02800, NMUR1, SPATA4, BIN3, PLIN3, LOC105371430, MYL6, MISP, ADGRG5, ENSG00000249216, MIR665, ENSG00000224614, ATP6V1G1, ENSG00000248587, TRIM46, AC103740.2, AP001596.1, ACP1, AL583839.1, ST6GAL1, POLR2F-AS1, SMC1A, ENSG00000262950, GLIS1, FAM156A,
EXTL3-AS1, SNORA14B, NME3, ENSG00000281331, RNF225, LENG8, EWSAT1, ZNF184, AC138932.2, LINC00620, PBLD, AC008154.1, ENSG00000272139, ACBD4, ARHGAP5, ENSG00000251504, PDXK, RBMS3-AS3, ENSG00000259238, MIR5092, PSMD2, ENSG00000259372, CYTOR, PARD6A, APLF,
PWWP3A, AMACR, RAB40C, HLCS, ENSG00000266473, LOC124904542, AP3M1, FHOD1, FGD1, SAT1, ZNF8, ZBTB18, H1-5, ENSG00000239602, TLR6, ENO1-AS1, NFASC, LSM7, CCDC126, AP5Z1, EGR2, KMT2C, AL161785.2, NGRN, ENSG00000233547,
RPL17P19, TMEM272, NGFR, ATAD3A, SNAP23, ENSG00000196605, KHK, LEMD1, ZNF530, RANBP3-DT, H3C4, BLMH, TTC23L-AS1, ENSG00000215067, PCM1, SOS1, DDI2, PPFIA2, ENSG00000279497, ENSG00000261349, ALDH18A1, PCDH18, RANBP6, RPL21P29, MICF,
ENSG00000253181, SOX10, ENSG00000187172, WIPF3, DDX19A-DT, HNRNPA1, NAA16, AQP5-AS1, LGR6, GUCY1A2, CCDC12, FRMD4A, HTR6, MLF2, LINC01145, BUD13-DT, ENSG00000249973, LYRM7, SYCE1, S1PR4, RNU6-1013P, ENSG00000242162, HERC2P3, AASDHPPT, INHA,
ENSG00000269388, CRBN, ENSG00000235189, POF1B, NKX2-2, MT-TF, KNOP1, ARL6IP4, FLJ33534, ENSG00000273167, GPR160, AC012501.2, NRIP3, MYL6B-AS1, NME2, WDR64, TMC4, ENSG00000283186, RNA5SP221, ENSG00000226043, AC026471.5, PPEF1-AS1, MYO7A, ENSG00000283234, LOC101929270,
ZNF75D, SAR1B, FOXK1, SOCS3-DT, CYP19A1, DAXX, TLN1, DRC11L, GRIK3, NCKAP1, UTF1, CRHR2, PRCP, CISD3, ACTN1-DT, YWHAZ, CACNB1, MTHFS, MIR6089, AC003991.1, ELMO1, GBP1, EMILIN2, CDKN3, ZNF274,
PGBD4, KLRC2, RNA5SP155, RNU6-200P, SNORA3C, RNA5SP243, KIAA0753, MKX, Vault-3, LOC102723690, TAT-AS1, SLC25A22, S100Z, CARD9, SYPL1, ADAP1, AL118556.1, RAB33A, HSD11B1L, RPS23P9, CTAGE10P, LRRC3-DT, RNU6ATAC38P, ENSG00000267385, RAB3B,
ENSG00000249846, PHF20, PPP1R14B-AS1, CCNH, SHLD1, ADAT1, ZDHHC22, ADGRV1, PDK3, COL4A2, ENSG00000259059, KRT78, LOC105374308, ICAM5, REPIN1, NEK8, CTNNBIP1, GFI1B, TMEM273, AC011731.1, USF1, DCP1B, PIP5KL1, LOLI1, TH2LCRR,
RPL23, USP54, ENSG00000233975, MTRFR, DEPDC7, PRAC1, MIR34C, ENSG00000267144, ATP13A3, HSD17B3, FBXO24, ENSG00000254780, LINC02843, PDE9A, ZC3H6, CDV3, ATP6V0C, ZNF132, PNO1, OCIAD2, VARS2, ZNF438, AL442128.2, AC005229.4, DAB2,
MIR4322, STEAP2-AS1, CCR5AS, RNU6-230P, TBL1XR1, BRD3OS, RNF139, FER1L4, ENSG00000223657, LINC02282, TEX26-AS1, ENSG00000214826, MIR23B, ARSD, TRIM13, SLN, MT-TM, RSPH1-DT, LINC00668, ENSG00000237643, KLRG1, AC092162.2, ENSG00000277994, LINC01164, ENSG00000267191,
A2ML1, ARK2C, TNNT2, KRTAP2-3, RBBP6, VPS33B-DT, TRPS1, FBN2, CDK14, FRMD4B, CCDC14, AC073657.1, PBX3, TIRAP, ENSG00000159712, CCDC137P1, ZFAND1, ENSG00000260420, NINJ2-AS1, ELMOD2, LUZP2, ST8SIA6, CPT1B, ARL10, ZIC2,
FAM53B, VIRMA, FBXO36, VIPR2, MTERF3, RASEF, MAPKAPK2, ATP6V1A, AC135371.1, CRYGN, SNORA40C, RARRES1, FBXO31, TMSB15B, NOS1AP, ENSG00000280040, NPAS1, DEPDC1, FMNL2, ETFA, ENSG00000271380, AC106052.1, AQP4, MYO5B, SPACA6,
PES1, GPX2, ENSG00000230287, ACHE, BCKDHB, RPEL1, EIF2AK3, PMPCB, SNORD3H, ENSG00000215156, LDLRAD3, AC004471.1, ENSG00000233806, S100A1, ZNF468, ENSG00000228459, COQ4, PYCR2, AC133550.3, RABL2B, HNF1B, MIR6828, HADH, HNRNPUL2-BSCL2, FBXO44,
TRAJ23, ANXA8, UBE3A, ENSG00000162840, BTN2A3P, COL4A5, GPRASP2, GOLGA7B, PRRT3-AS1, CD53, ITGB3, SGSH, MGAT4B, NOTCH2, FKBP2, ENSG00000259827, ENSG00000230273, DSG2, HROB, ERO1B, USP2, CLP1, ESR1, F11-AS1, ANXA5,
RBFA, TBCB, ZNF384, TSPAN4, ZCCHC7, FSTL4, MAN1C1, ENSG00000259925, UNK, AC126773.6, SYCE1L, AC069209.1, NEK4P2, NKX3-1, ADAP2, LOC390332
